Structure: pancreatic D cell
Species: Danio rerio
Database: Alliance of Genome Resources curated wild-type expression
Description: A D cell located in the pancreas. Peripherally placed within the islets like type A cells; contains somatostatin.
Identifier: ZFA:0005743
Synonyms: D-cell of pancreatic islet; delta cell of islet; pancreatic delta cell; somatostatin-secreting pancreatic cell
Parent terms: is a anatomical entity; is a D cell; part of endocrine pancreas
Aspect: zebrafish anatomy

Genes expressed here (9):
- sst2 (somatostatin 2): (Pharyngula:Prim-5, RNA in situ) PMID:28327131; (Hatching:Long-pec, RNA in situ) PMID:28327131; 1 more
- cdx4 (caudal type homeobox 4): (Pharyngula:Prim-5, RNA in situ) PMID:28327131
- map3k15 (mitogen-activated protein kinase kinase kinase 15): (Pharyngula:Prim-5, RNA in situ) PMID:28327131; (Hatching:Long-pec, RNA in situ) PMID:28327131
- cdx1b (caudal type homeobox 1 b): (Pharyngula:Prim-5, RNA in situ) PMID:28327131
- slc7a7 (solute carrier family 7 member 7): (Hatching:Long-pec, RNA in situ) PMID:28327131
- lamc2 (laminin subunit gamma 2): (Hatching:Long-pec, RNA in situ) PMID:32867764; (Hatching:Long-pec, RNA in situ) PMID:28327131; 1 more
- nmba (neuromedin Ba): (Hatching:Long-pec, RNA in situ) PMID:32867764
- gck (glucokinase (hexokinase 4)): (Adult, expression assay) PMID:39580550
- sst1.1 (somatostatin 1, tandem duplicate 1): (Larval:Day 5, RNA in situ) PMID:26494903; (Hatching:Long-pec, RNA in situ) PMID:26494903
